Organism: Danio rerio
Source: Alliance of Genome Resources disease annotations
Evidence codes: IEA electronic annotation

Associated genes (1):
- cplane1 (ciliogenesis and planar polarity effector 1): implicated via orthology, IEA based on CPLANE1 (Hsa)

Disease: Joubert syndrome with orofaciodigital defect
A Joubert syndrome that is characterized by orofaciodigital defect.
Identifier: DOID:0060376
Synonyms: OFD6; OFDS VI; oral-facial-digital syndrome, type 6; Oral-Facial-Digital Syndrome, Type VI; Orofaciodigital syndrome 6; OROFACIODIGITAL SYNDROME TYPE 6
Parent terms: is a Joubert syndrome; is a orofaciodigital syndrome
